Organism: Homo sapiens
Source: ChEA3 tissue library, ovary
Content: genes co-expressed with the factor in samples of this tissue

Co-expressed genes (300):
KMT2C HELZ CNOT6L ASH1L HERC1 CHD6 MYCBP2 SMG1 MUC16 KMT2E CENPC UTRN VPS13D XRN1 VPS13B VPS13C GOLGB1 ARID2 BLTP1 DOCK9 NIPBL AKAP9 TAF1 PRDM2 WDFY3
SMG1P3 GDAP2 ATAD2B MARF1 CNTRL ITSN2 KMT2A CLOCK USP34 BICRAL ZFP3 ZNF292 RALGAPA1 RALGAPB UBN2 GTF2I SYNE2 ALMS1 ANKRD36 ZNF727 PDS5B ARFGEF1 THADA ERCC6 STAG1
USF3 USP54 RAPGEF5 LRBA ATM LYST ARAP2 FRY F8 GJE1 MBD5 SOS1 MACF1 ANKRD36C OR13D3P AKAP11 DNAH7 OR13H1 SHPRH BIRC6 PATJ SMG1P1 ABCA1 KIAA1217 DOP1A
IFT172 FPR3 DICER1 PHC3 RP11-17M15.4 TEC KLRB1 RP11-10F11.2 TAS2R50 RANBP3L TMEM14EP RP11-751L19.1 ZNF728 INO80D PKD2L1 MYO5C ZNF717 GCC2 POU2F1 KLF12 TET2 PHIP LPP MAST4 FRYL
HMCN1 EFCAB14 HIVEP2 SENP7 TRBV28 OR1Q1 LAMTOR5P1 OR13G1 TRAV41 RICTOR ZNF33A NAIP OR1N1 CHD2 BRD10 RP11-360D2.1 CCR5 TENT5D FMO6P AC009237.10 RP11-342A23.1 WEE2 PDE4DIP MRPS10P1 OR2L9P
RP11-301M17.2 RC3H1 RGPD6 MYO9A OR2AJ1 HTR1E MMP20 LRGUK AMY2B AL356053.1 RGS22 MED13 OR2L3 TRAV26-1 SPEF2 OR7E37P ATP8B4 KCNJ13 OR13F1 KIR2DL3 AC018865.11 SMG1P5 BANF1P4 ANKAR KRTAP9-2
MTCYBP3 PAPOLG ELF2 KIR2DL2 GPX5 GJA10 SMG1P6 SMR3B C2CD5 MAP3K19 TRIM49B OR2L5 RP11-439M15.1 OR7E145P AKR1C6P OR5H2 ZNF285CP STPG2 ZNG1E OR6Y1 KIR2DP1 OR56B4 CH17-132F21.4 LRP1B OR10D4P
CDC42BPA PZP2P AC108938.3 OR6M2P UBR5 KIF27 RP11-213G2.3 SLC5A4 VWA8 AK6P2 ATG2B SORBS1 FRG2EP KIR3DL3 NXPE1 STAP1 UMOD ZNF840P OR6B1 C7orf33 COL6A6 CCDC171 VCPIP1 BMS1P17 OR51K1P
SFT2D2 AFF1 PARG OR1L8 TRIM43B OR56A5 OR6N2 IGKV1OR10-1 NF1 OR6P1 KIDINS220 FAM177B LRRC37A2 KIR2DL4 OR14I1 OR2W1 LIPJ RP11-632K20.2 BTG4 SMG1P2 OR8U3 ZNF859P LRRC53 HNRNPCL3 DEFB108E
OTOGL OR2L6P OR2L2 OR4K15 OR1D5 LCE6A CYP4Z2P POM121L2 IGHV3-36 NF1P7 MTND5P8 DEFB116 UBR2 OR5AR1 ZNG1B SEMG2 OR2L13 KIR3DL2 OR4N3P OR10J2P TRIP11 NWD2 CATSPERE RP11-166N6.1 RETNLB
AC004980.8 LINC00328-2P CR1L EEA1 OR56B1 RP11-163O19.16 SLC10A6 CLEC9A CASP5 RP11-313I2.7 OR51M1 PGLYRP3 CHIA ATP13A4 CYP2A13 LHFPL7 POTEB OR1D4 CHEK2P5 SELP BMS1P9 OR51F1 TRIM51CP OR2T27 CH17-262O2.2
OR4C4P OR2J2 RP4-801G22.2 GSAP C1orf105 PRAMEF20 OR4K2 BMS1P3 SPINK5 OR2M4 RP11-119D9.4 GON4L CFTRP3 TRIM49C TCHHL1 OR2T7 CRYBG3 CTB-56J15.1 DEFB107A OR4G2P CABS1 TRAV12-3 OR2M2 TRBV24OR9-2 PRAMEF22

Transcription factor: HIVEP1 (HIVEP zinc finger 1)
